establishment or maintenance of actin cytoskeleton polarity
Candida parapsilosis CDC317, Gene Ontology annotations

Any cellular process that results in the specification, formation or maintenance of polarized actin-based cytoskeletal structures.

Identifier: GO:0030950
Parent terms: is a actin cytoskeleton organization; is a establishment or maintenance of cytoskeleton polarity
Aspect: biological process
Evidence codes: IEA electronic annotation

Genes annotated directly (3):
- RHO2 (Rho family GTPase): acts upstream of or within, IEA
- CPAR2_205920 (uncharacterized protein): acts upstream of or within, IEA
- KIN2 (serine/threonine protein kinase): acts upstream of or within, IEA
